# Breast_Moon08_20genes_C2

Organism: Homo sapiens
Source: GeneSigDB
Tissue: Breast
Study organism: Human
Platform: Agilent_HumanGenome
Source paper: PMID 18922970, Table1b1

Table 1. List of Genes Differentially Expressed in MCF10A  H-Ras MCF10A  and N-Ras MCF10A Cells by Microarray Analysis (Clusters 1-4); Genes up-regulated by N-Ras in MCF10A cells (Cluster 2) NOTE: Microarray analysis was done on MCF10A (10A)  H-Ras MCF10A (H)  and N-Ras MCF10A (N) cells. The most prominent top 20 genes in clusters 1 to 4 are listed. The ratios represent the expression level with respect to the pooled reference sample. (-) indicates decreased gene expression.

Genes (17):
ALOX5AP CCN2 CD70 DUSP1 DUSP23 FBN1 FN1 GPSM1 IGFBP7 LTBP1 PSCA QSOX1 SECTM1 SRGN TIMP1 TRMT61A VIM
